NACAP1
Homo sapiens, Harmonizome dataset Pathway Commons Protein-Protein Interactions

nascent-polypeptide-associated complex alpha polypeptide pseudogene 1.  (NCBI Entrez Gene Database, 83955)

Link: http://www.ncbi.nlm.nih.gov/gene/83955
Set type: interacting protein
Association: protein-protein associations from low-throughput or high-throughput protein-protein interaction data
Measurement: association by data aggregation

Genes (100):
SNX24, MIF, GAPVD1, MCC, CALR, GPI, PABPC1, FUS, HNRNPR, EIF4A3, NME1, GOT2, USP17L7, STOX2, DDX39A, FAM110A, TXLNB, TKT, PA2G4, HNRNPAB, TMPO, VPS13B, STRAP, NACA, PER2,
USP17L28, C1QBP, CPS1, SUB1, DDX39B, SRSF6, NME2P1, PHGDH, SACK1H, TXLNA, EIF5A, HMGB1, SCRIB, TRAP1, ARF3, CAPRIN1, SERPINB12, PPIA, RRP12, TAGLN2, PPIB, SERBP1, CDK1, ARF1, CTNNBIP1,
RBMX, RACK1, PHB1, PDS5A, PDIA6, PFN1, HLA-B, TSR1, AP2A1, PGK1, HNRNPU, SRSF1, RCN1, AP2M1, LTV1, PTMS, RAN, HNRNPA1, TBK1, RUVBL2, HNRNPD, BTF3, USP17L2, ADAMTS1, SHOC2,
EDC4, C11orf68, ANXA5, FAM110B, PER1, P4HB, PYGM, DDX5, PKM, EIF4A1, AHNAK, FASN, CRY2, CRY1, PDIA3, PDIA4, ASS1, TPM2, LGMN, EIF4B, DHX15, UBA1, CANX, TFRC, PCBP1
